GO term: regulation of viral process
Species: Homo sapiens
Database: Gene Ontology annotations
Description: Any process that modulates the rate or extent of the viral life cycle, the set of processes by which a virus reproduces and spreads among hosts.
Identifier: GO:0050792
Parent terms: is a regulation of biological process
Regulates: regulates viral process
Child terms with annotated genes: regulation by virus of viral protein levels in host cell (8); regulation of viral transcription (10); positive regulation of viral process (58); negative regulation of viral process (65); regulation of viral budding via host ESCRT complex (3); regulation of viral life cycle (107); regulation of viral translation (3)
Aspect: biological process
Evidence codes: IEA electronic annotation

Genes annotated directly (3):
- HMGB1P1 (high mobility group box 1 pseudogene 1): involved in, IEA
- SP100 (SP100 nuclear body protein): involved in, IEA
- HMGB1 (high mobility group box 1): involved in, IEA

Further genes annotated to more specific terms (124):
ACP2 ADAR ADARB1 AICDA APCS APOBEC3A APOBEC3B APOBEC3C APOBEC3D APOBEC3F APOBEC3G APOBEC3H ARK2N ATG12 ATG5 AXL BANF1 BCL2 BSG BST2 BTBD17 C9JQL5 CCL5 CD209 CD28
CH25H CLEC4G CNOT7 CSNK2B CXCL8 DDB1 DDX3X DDX5 DHX9 DYNLT1 EIF2AK2 FAM111A FKBP6 FMR1 FURIN GBP7 HACD3 HEXIM1 HMGA2 HS3ST5 IFI16 IFIH1 IFIT1 IFIT5 IFITM1
IFITM2 IFITM3 IFNB1 IFNL3 IL32 ILF3 INPP5K ISG15 ISG20 KPNA2 KPNA6 LAMP3 LARP1 LARP7 LGALS1 LGALS9 MAVS MBL2 MDFIC MX1 N4BP1 NECTIN2 NOTCH1 NR5A2 OAS1
OAS2 OAS3 OASL P4HB PABPC1 PDE12 PKN2 PLSCR1 PPIA PPID PPIE PPIH PROX1 PTX3 RAB7A RAD23A RNASEL RSAD2 RSF1 SHFL SLPI SMPD1 SRPK1 SRPK2 STAT1
STAU1 STOM TARBP2 TBC1D20 TMEM250 TMEM39A TMPRSS2 TMPRSS4 TNF TNIP1 TOP2A TOP2B TRIM15 TRIM6 TRIM62 TSG101 TYRO3 UBP1 VAPB VPS37B VPS4A ZC3HAV1 ZFP36 ZNFX1
